SLC29A1 (Homo sapiens): relations recorded in MSigDB transcription factor motif sets

SLC29A1 has its expression controlled by DBP; FOXA1.